Gene set: PC(20:0/15:0)
Species: Homo sapiens
Database: Harmonizome dataset HMDB Metabolites of Enzymes
Link: http://www.hmdb.ca/metabolites/HMDB08264
Set type: metabolite
Association: protein-metabolite associations by manual literature curation
Measurement: association by literature curation

Genes (77):
- PLD1 (phospholipase D1)
- PLA2G2D (phospholipase A2 group IID)
- MOGAT2 (monoacylglycerol O-acyltransferase 2)
- PLD3 (phospholipase D family member 3)
- ATP8B4 (ATPase phospholipid transporting 8B4 (putative))
- SCGB1A1 (secretoglobin family 1A member 1)
- PLTP (phospholipid transfer protein)
- PITPNM1 (phosphatidylinositol transfer protein membrane associated 1)
- ATP10D (ATPase phospholipid transporting 10D (putative))
- PLA2G4D (phospholipase A2 group IVD)
- ATP11B (ATPase phospholipid transporting 11B (putative))
- PLA2G4E (phospholipase A2 group IVE)
- PTDSS1 (phosphatidylserine synthase 1)
- PLA2G2F (phospholipase A2 group IIF)
- PITPNA (phosphatidylinositol transfer protein alpha)
- LPCAT2 (lysophosphatidylcholine acyltransferase 2)
- PLA2G6 (phospholipase A2 group VI)
- CHPT1 (choline phosphotransferase 1)
- ABCB4 (ATP binding cassette subfamily B member 4)
- PCYT1A (phosphate cytidylyltransferase 1A, choline)
- CHKA (choline kinase alpha)
- SGMS2 (sphingomyelin synthase 2)
- PCTP (phosphatidylcholine transfer protein)
- ATP11A (ATPase phospholipid transporting 11A)
- LCAT (lecithin-cholesterol acyltransferase)
- PLA2G12A (phospholipase A2 group XIIA)
- PLSCR4 (phospholipid scramblase 4)
- PLA2G4A (phospholipase A2 group IVA)
- LPCAT1 (lysophosphatidylcholine acyltransferase 1)
- PLCD3 (phospholipase C delta 3)
- PLD4 (phospholipase D family member 4)
- PLA2G10 (phospholipase A2 group X)
- ATP8B2 (ATPase phospholipid transporting 8B2)
- PNPLA6 (patatin like domain 6, lysophospholipase)
- PLSCR1 (phospholipid scramblase 1)
- PITPNB (phosphatidylinositol transfer protein beta)
- PLA2G2A (phospholipase A2 group IIA)
- PLA2G4C (phospholipase A2 group IVC)
- CEPT1 (choline/ethanolamine phosphotransferase 1)
- PLD6 (phospholipase D family member 6)
- PLA2G15 (phospholipase A2 group XV)
- LYPLA2 (lysophospholipase 2)
- PLA2G4B (phospholipase A2 group IVB)
- LRAT (lecithin retinol acyltransferase)
- PLA2G12B (phospholipase A2 group XIIB)
- BDH1 (3-hydroxybutyrate dehydrogenase 1)
- PEBP4 (phosphatidylethanolamine binding protein 4)
- LPCAT3 (lysophosphatidylcholine acyltransferase 3)
- PLB1 (phospholipase B1)
- PLD2 (phospholipase D2)
- PITPNM3 (PITPNM family member 3)
- PLA2G2C (phospholipase A2 group IIC)
- SGMS1 (sphingomyelin synthase 1)
- ATP8A2 (ATPase phospholipid transporting 8A2)
- PCYT1B (phosphate cytidylyltransferase 1B, choline)
- PLA2G5 (phospholipase A2 group V)
- PLSCR3 (phospholipid scramblase 3)
- CLC (Charcot-Leyden crystal galectin)
- PLA2G3 (phospholipase A2 group III)
- ATP8A1 (ATPase phospholipid transporting 8A1)
- PLA2G2E (phospholipase A2 group IIE)
- LYPLA1 (lysophospholipase 1)
- ATP11C (ATPase phospholipid transporting 11C (ATP11C blood group))
- APOA5 (apolipoprotein A5)
- PITPNM2 (phosphatidylinositol transfer protein membrane associated 2)
- ARFGAP1 (ARF GTPase activating protein 1)
- PEBP1 (phosphatidylethanolamine binding protein 1)
- ATP8B3 (ATPase phospholipid transporting 8B3)
- PLSCR5 (phospholipid scramblase family member 5)
- PLA2G1B (phospholipase A2 group IB)
- ATP8B1 (ATPase phospholipid transporting 8B1)
- PEMT (phosphatidylethanolamine N-methyltransferase)
- ATP10A (ATPase phospholipid transporting 10A (putative))
- ATP9A (ATPase phospholipid transporting 9A)
- ATP10B (ATPase phospholipid transporting 10B (putative))
- PLA2G4F (phospholipase A2 group IVF)
- PLSCR2 (phospholipid scramblase 2)
